Grb2-Sos complex
Rattus norvegicus, Gene Ontology annotations

A protein complex that contains Grb2 and the guanine nucleotide exchange factor Sos (or an ortholog thereof, such as mSos1), and is involved in linking EGFR activation to the p21-Ras pathway.

Identifier: GO:0070618
Parent terms: is a plasma membrane protein complex
Aspect: cellular component
Evidence codes: IDA direct assay

Genes annotated directly (1):
- Khdrbs1 (KH RNA binding domain containing, signal transduction associated 1): part of, IDA PMID:12112020
